GO term: vascular endothelial growth factor receptor activity
Species: Mus musculus
Database: Gene Ontology annotations
Description: Combining with a vascular endothelial growth factor (VEGF) receptor ligand and transmitting the signal across the plasma membrane to initiate a change in cell activity.
Identifier: GO:0005021
Synonyms: vascular endothelial growth factor E-activated receptor activity; vascular endothelial growth factor-activated receptor activity; VEGF receptor activity; VEGF-activated receptor activity; VEGFR activity
Parent terms: is a transmembrane receptor protein tyrosine kinase activity
Aspect: molecular function
Evidence codes: IBA biological aspect of ancestor; IDA direct assay; IEA electronic annotation; IGI genetic interaction; IMP mutant phenotype; ISO sequence orthology; ISS sequence or structural similarity

Genes annotated directly (7):
- Fbxw7as1 (F-box and WD-40 domain protein 7 antisense transcript 1): enables, IDA PMID:16293765
- Flt1 (FMS-like tyrosine kinase 1): enables, IDA PMID:8356051; IEA; ISS; IBA; 1 more
- Flt4 (FMS-like tyrosine kinase 4): enables, IGI with Vegfc PMID:9247316; ISO; ISS; IBA; 1 more
- Kdr (kinase insert domain protein receptor): enables, IDA PMID:8356051; IEA; ISS; IBA; 1 more
- Nrp1 (neuropilin 1): enables, IMP (occurs in retinal ganglion cell) PMID:21658587; IEA; IBA
- Nrp2 (neuropilin 2): enables, IEA
- Pdgfra (platelet derived growth factor receptor, alpha polypeptide): enables, ISS; IEA; ISO
